Organism: Homo sapiens
Source: GenCC gene-disease validity submissions

Genes (1):
- CLDN16 (claudin 16): definitive (autosomal recessive, ClinGen) PMID:10390358 PMID:11518780; strong (autosomal recessive, Labcorp Genetics (formerly Invitae)) PMID:10390358 PMID:10878661; supportive (autosomal recessive, Orphanet) PMID:10878661 PMID:11518780

Disease: renal hypomagnesemia 3
Identifier: MONDO:0009550
